Organism: Homo sapiens
Source: DGIdb

Targets (8):
- ABL1 (ABL proto-oncogene 1, non-receptor tyrosine kinase): FDA, PharmGKB
- BCR (BCR activator of RhoGEF and GTPase): FDA, PharmGKB
- CD19 (CD19 molecule): antibody, modulator; ChEMBL, GuideToPharmacology, PharmGKB, TTD, TdgClinicalTrial
- CD247 (CD247 molecule): TdgClinicalTrial
- CD3D (CD3 delta subunit of T-cell receptor complex): modulator; ChEMBL, TdgClinicalTrial
- CD3E (CD3 epsilon subunit of T-cell receptor complex): antibody, modulator; ChEMBL, GuideToPharmacology, TdgClinicalTrial
- CD3G (CD3 gamma subunit of T-cell receptor complex): modulator; ChEMBL, TdgClinicalTrial
- KMT2A (lysine methyltransferase 2A): JAX-CKB

Compound: BLINATUMOMAB
